# PMC6615864-elife-46793-supp1.xlsx-Fig 3C GW PhenDC3 -DMSO-GENE SYMBOL MASTL

Organism: Homo sapiens
Source: Enrichr library Rummagene kinases
Set type: gene sets mined from supplementary tables of open-access papers
Resource: https://rummagene.com/

Genes (584):
ABCB1, ABCG8, ACAD9, ACTR6, ACVR2B, ADAR, ADSS2, AFAP1L1, AHCYL1, AHCYL2, AHSA1, AIFM1, AIM2, ALK, ANAPC4, ANKRD27, ANLN, ARGLU1, ARHGAP28, ARHGAP4, ARIH1, ARNT, ASNS, ATAD3A, ATAD3B,
ATAD3C, ATG2A, ATP1A3, ATP5PB, ATP5PO, ATRX, AURKB, BAHD1, BCL2L14, BCLAF1, BEND2, BHLHE41, BMS1, BOP1, BRCA1, BRCA2, CACNG3, CACTIN, CACUL1, CAMSAP2, CAND1, CAPN10, CARS1, CASP8AP2, CASTOR1,
CATSPER2, CCAR1, CCDC6, CCDC93, CCL26, CCNC, CCNE1, CCNT1, CDC37, CDC42SE1, CDC6, CDC7, CDK12, CDK13, CDK8, CENPB, CENPN, CEP41, CEP85L, CERK, CFAP20, CFAP263, CFAP410, CFDP1, CHAF1B,
CHCHD3, CHD8, CHEK1, CHMP2A, CHRD, CHTF18, CIP2A, CKM, CLDN25, CLSTN3, CNBP, CNGA4, COLEC12, CORO1C, COX11, COX4I1, CREB3L1, CRIP1, CROCC, CSN2, CSNK1A1, CSTF1, CTSL, CTSV, CUL1,
CUL3, CYC1, CYLD, DACH1, DCP2, DDX42, DDX6, DEK, DHX36, DHX38, DIDO1, DKC1, DNAJA3, DNAJC2, DSN1, DYRK1A, EAF2, EAPP, EEF1A1, EEF1A1P5, EFCAB6, EFCAB7, EI24, EIF1AX, EIF1AY,
EIF2AK4, EIF2S2, EIF3D, EIF3H, EIF4E, ELAC2, ELMO3, ELOB, EWSR1, EXOSC2, FAM117B, FAM174B, FASTKD2, FBRS, FBXL14, FBXO42, FCF1, FCRL3, FCRL5, FGFR3, FHIP2A, FIP1L1, FOXL2, GABRA5, GABRA6,
GAR1, GATB, GMPR, GOLM1, GOT2, GPR108, GRIA1, GRSF1, GTF3A, H2AZ1, H2BC18, H2BC5, H4C1, H4C11, H4C12, H4C13, H4C14, H4C15, H4C16, H4C2, H4C3, H4C4, H4C5, H4C6, H4C8,
H4C9, HAPSTR1, HARS1, HBA1, HBA2, HBEGF, HCLS1, HERC2, HINT3, HMGB1, HNRNPC, HNRNPCL1, HNRNPCL2, HNRNPCL4, HNRNPU, HSF1, HSP90AB1, HSP90AB3P, HSPA14, HSPA4, HTATSF1, HTR6, IDH3A, IGFBP6, IMP4,
IRAK2, IRF2, ISX, ITGB1, ITPA, ITPR2, JAKMIP2, JARID2, JPH3, JUNB, JUND, KAT5, KATNBL1, KCNG4, KCNH1, KEAP1, KHDC1, KHDC1L, KHDC4, KIAA2013, KIF14, KPNA4, LAMB1, LARP1, LATS1,
LATS2, LETM1, LHX4, LIMCH1, LMTK1, LPGAT1, LRCH4, LRRC41, LRRFIP1, LSM5, LUC7L3, MAP3K4, MAPK7, MASTL, MBD2, MC3R, MCM10, MCM2, MCOLN1, MCRS1, MDC1, MED13, MED23, MED24, MED8,
METAP1, METTL14, METTL17, MFAP1, MFNG, MIER3, MMP2, MPHOSPH8, MPV17L, MRPL11, MRPL12, MRPL18, MRPL2, MRPL23, MRPL24, MRPL3, MRPL30, MRPL35, MRPL37, MRPL38, MRPL47, MRPL54, MRPS10, MRPS15, MRPS5,
MRPS9, MTBP, MTPAP, MYCBP2, MYL12A, MYL12B, MZT2A, MZT2B, NAA11, NARS1, NARS2, NBN, NCAPG, NCAPH, NCBP2, NCBP2L, NCKAP1, NDUFA5, NDUFB5, NDUFB6, NDUFS1, NDUFS5, NEDD8, NF2, NINJ2,
NMT1, NPEPL1, NSD2, NUBP2, NUBPL, NUP58, OBSL1, ODC1, OGDH, OGFR, OR1A1, OR1A2, OR5I1, OR5L1, OR5L2, ORC1, OSBPL11, OSGEP, PABPN1, PCNA, PCNX4, PDE10A, PDE3B, PDPK1, PDPK2P,
PDZD8, PHACTR4, PHF2, PICK1, PIGX, PIK3C2A, PKMYT1, PLCG1, PLEC, PLPP7, PMPCB, PNISR, PNN, PNPLA8, POLA2, POLG, POLI, POLRMT, POP5, PPP1CB, PPP1R18, PPP6C, PRB1, PRB2, PRB3,
PRB4, PRH1, PRH2, PRKD1, PRMT8, PROKR1, PRPF39, PSAT1, PSMC4, PTBP1, PTK7, PUM1, QDPR, RAB14, RACGAP1, RACK1, RANBP2, RAPGEF3, RB1CC1, RBM5, RBX1, RFC2, RFC4, RIN1, RIOX1,
RIPPLY1, RMND5A, RNASEH1, RNF141, RNF2, RNF20, RNF207, RNF214, RNPS1, ROCK2, RPA3, RPL23, RPL29, RPL39, RPL7, RPL9, RPLP1, RPS29, RPSA, RPSA2, RRP15, RTEL1, RTRAF, RUNX1, RYBP,
SAE1, SAMD1, SCRT1, SCYL2, SDE2, SF3B3, SFSWAP, SFTPA1, SFTPA2, SGMS1, SH3GLB2, SHOC2, SIAH2, SIAH3, SIX5, SLC11A2, SLC15A5, SLC18B1, SLC22A14, SLC25A3, SLC25A51, SLC25A52, SLC2A2, SLC39A10, SLC4A7,
SLC6A1, SLC7A3, SLU7, SMAD4, SMC1A, SMCO4, SNPH, SNRPA1, SNRPB2, SOCS5, SOD2, SON, SOX5, SPACA7, SPATA2, SPATA31E1, SRCAP, SREK1, SRRM1, SRSF10, SRSF2, SSB, SSU72, STARD3, STEEP1,
STIP1, SUGP1, SUGT1, SUPT20H, SYT15, SYT15B, SYTL3, TBCE, TBL2, TBPL1, TCEA3, TCERG1, TFAM, TFEC, TFIP11, THAP12, THBS2, TIAL1, TIGD5, TIMELESS, TIMM23, TIMM23B, TIMM50, TIPIN, TMEM158,
TMOD4, TNFRSF19, TNPO1, TOMM20, TOMM22, TOMM40, TOP1, TOX4, TP73, TRAPPC12, TRAPPC8, TRIM29, TRIM35, TRMT10B, TRPV4, TSPAN7, TTF1, TTK, TUBGCP3, TUFM, TXN, TXNL4A, TXNRD1, UBA2, UBA3,
UBAP2L, UBE2G1, UBE2H, UBE2M, UBE2Q1, UBR5, UBTF, ULK1, UQCR10, UQCRC2, USP15, USP19, USP37, USP39, USP42, USP5, USP7, USP9X, UTP20, UTRN, UTS2B, VAMP8, VAPA, VCP, WDR4,
WDR77, WDR82, WDR90, WEE1, WFDC11, WTAP, XPO4, XRCC4, XRN1, XYLT2, YARS2, YEATS4, YME1L1, YWHAE, ZBBX, ZBTB7A, ZC3H14, ZC3H18, ZC3H4, ZEB2, ZFP3, ZFR, ZIC5, ZMPSTE24, ZMYND8,
ZNF107, ZNF117, ZNF208, ZNF212, ZNF267, ZNF397, ZNF426, ZNF462, ZNF490, ZNF496, ZNF595, ZNF598, ZNF708, ZNF716, ZNF718, ZNF726, ZNF728, ZNF729, ZNF732, ZNF800, ZNF830, ZNF836, ZNF841, ZNF865, ZNF880,
ZNF90, ZNF91, ZNF99, ZNG1A, ZNG1B, ZNG1C, ZNG1E, ZNG1F, ZRANB2

Study: PMC6615864
